# Noonan syndrome 7

Organism: Homo sapiens
Source: Alliance of Genome Resources disease annotations
Evidence codes: IAGP association of genotype and phenotype

A Noonan syndrome that has material basis in heterozygous mutation in the BRAF gene.

Associated genes (1):
- BRAF (B-Raf proto-oncogene, serine/threonine kinase): implicated, IAGP

Identifier: DOID:0060585
Synonyms: NS7
Parent terms: is a autosomal dominant disease; is a Noonan syndrome
